Factor: PBX3 (PBX homeobox 3) (part 1 of 4)
Species: Homo sapiens
Database: GTRD 20.06
Method: at least one ChIP-seq meta-cluster of the factor in the promoter, -1000 to +100 bp from the transcription start site

Bound genes (12953):
LDB2 HES6 ENSG00000259053 ISY1 IGHM TNFRSF9 BKGD CYSLTR2 GLRX5 AP002383.2 SOX2 GPHN HYOU1 EXOG DMAC2L PUSL1 ANKRD44 EP300 TMEM140 EMC9 DOK1 LINC02366 MIR181A2HG ZNF398 MIR4435-2HG
FAM76B PTPRM ERGIC2 STMN1 TUBA3FP MGAT4B LAMC1 A2M-AS1 RNF157-AS1 CCDC13 LOC100419700 MAP7D2 ABCC4 MSRB2 ZFTRAF1 ENSG00000259424 GPR176-DT UBAP2 FLG-AS1 CRLS1 RPL21P92 MIR99AHG ATAD3B NHERF1 UBE2Z
UBE2S GATAD2B AARS2 DICER1-AS1 PINX1 ENSG00000248278 AGPAT1 EYA2-AS1 INPP5K SPECC1L TMBIM1 TEDC2-AS1 ADPGK ENSG00000252284 AC245052.1 MSMP SAC3D1 GSK3A TLCD1 MLLT10 ENSG00000271849 MRPS35 ENSG00000139323 ARL4A ZNF281
ENSG00000255050 AL109811.4 CYP2U1 CPEB2 DIS3 CENPU H2BC4 ENSG00000235522 BNIP3L LINC01605 ZSCAN16-AS1 RALB PDCD7 REV1 RPL21P109 WDR86 TCF4 ZNF724 LTBP3 C10orf90 AC090023.2 RNU1-19P CSGALNACT2 ENSG00000279204 NACA
RALY CENPS-CORT GNPAT INIP VILL MIX23 NOP14 AC092687.2 FCGR1A PPP1R15A RPL37P14 KCNIP4 ENSG00000197445 PHF21A USF2 CAND1 ZNF410 SUPT7L ZC3H3 ZNF718 COASY PPP3R1 IFIT2 ENSG00000278388 INAVA
AC091588.2 USP25 TMSB10 MIR4284 OGFOD3 ENSG00000234685 KLHL6 AP003100.1 TASOR ARHGAP44 ARHGDIB MTUS1-DT MYOM3 RBM47 RNA5SP21 DCTN6 RNA5SP44 TENM4 DISP1 YPEL4 YIF1B ENSG00000253232 UTP14A DIP2C ENSG00000213888
LARGE-AS1 CAVIN2 PHACTR1 PTPN12 AP000892.1 CAMTA1 PDCD6IP NDRG4 ATP6V0E1P1 SSH2 ENSG00000271727 FBXW8 RNY4P24 ENTPD5 WDR44 AC135048.2 TPM1 JPT2 MRPS9 IDI1 ANKZF1 EIF2AK4 NXT2 MIAT ANKRD40
AC124276.1 GPR183 POLR2J4 CCNC MOB4 ENSG00000242001 NOM1 TMIGD3 PGAP1 TBC1D4 ENSG00000244036 ENSG00000231154 ZEB2-AS1 ZNF700 MX1 PSAP GORAB XPO5 DNTTIP2 UNC119 VTRNA1-1 NLE1 LMOD1 LMAN1L STARD4
EGR2 NEMP2 PXN-AS1 LGALS3 TRAV5 ENSG00000254553 AC026474.1 AC023906.3 LOC105376429 THAP5 DAZAP1 EIF5A NXN TUBGCP6 ENO3 TOP2A ITPKC YAF2 TMEM8B ENSG00000215146 FSAF1 IRF9 IFI16 RAPGEF6 DDR1
GPR199P HCFC1R1 VIRMA-DT RPLP1P13 TNFRSF14 CHEK1 CLYBL DCAF5 ZCCHC7 AC254633.1 AC012358.3 ABCA10 ENSG00000217041 GTF2H3 SCARNA16 AKAP8L ENSG00000223653 TXNDC11 KDELR2 RPS17P6 TMEM144 AC091965.1 ENSG00000267166 LINC03019 KIF9
ENSG00000270321 TMEM160 AC016738.1 KCTD7 RNU6-178P PRORSD1P MT-TM YOD1 JMJD1C-AS1 ACTR1A ZBTB6 RBM28 ENSG00000279814 PPIC SLC28A2-AS1 SCAPER DICER1 NOL3 AC003092.1 ATG5 LOC100533706 HYCC2 FAM86B3P ASB2 UBE2J2
ENSG00000250348 GIPC1 ENSG00000224565 PHLPP2 CRLF2 HNRNPDL SUV39H1 AC016229.1 ALKBH4 NCKAP1L MEMO1P4 BSG SPCS3-AS1 AP001267.2 TRIM41 NRXN2 AC104961.1 ZNF207 RNU7-1 HNRNPA1 SOX9-AS1 MIR6821 LINC01111 LINC01551 CCNI
SYNE3-AS1 POLR1F SAMD8 PRSS23 AC092120.1 XXYLT1-AS1 HERC3 LINC01569 GRAMD2A HELQ THRA SF3A1 MIR1207 ENSG00000181135 SP100 IPMK AC118553.1 CEP63 LOC124902013 PHF8 USE1 DMWD ENSG00000120341 CTF1 CASP14
LOC124901508 AC138207.4 VPS13B-DT LOC107986448 CUEDC1 RENBP CLDND1 ENSG00000256206 ZFC3H1 NCOR1 TIFA ENSG00000176510 HIPK1-AS1 AKAP9 GALNT9 NNT PRPF8 INCENP SKP2 RN7SL749P ADSL PLXND1 PRR22 RNF144B ABCB8
FAM8A1 GLB1 SFXN3 ENSG00000262304 KISS1R RTKN ENSG00000260219 LRRC37A11P ZSCAN32 SNAPC5 LOC101927609 BTAF1 ECI1 WDR37 BFSP1 RGL2 LOC101927572 TCEA1 PEX14 MIR5188 LINC02288 ADGRD1 SLC25A39 FMC1-LUC7L2 CHFR
ESRRG ZNF446 ENSG00000254860 THSD4 ABHD16A PPP1R3C AL158151.3 ENSG00000254552 Z99774.1 DNAH11 CCNY ENSG00000237947 HEATR5A ENSG00000230630 MBD2 KALRN IFT80 COMMD2 PRDM8 HSDL2 PIH1D1 DDX54 MTFR1L ARHGAP27 GRAMD1A
TTLL1 PPP2R5A ZNHIT2 RPUSD3 LINC02259 AC092468.1 ENSG00000234690 ENSG00000218757 DPP9 ARHGAP12 ENSG00000280893 SLC35E4 RN7SL442P MIR5091 PHOSPHO1 LOC105371734 LOC101927993 CSNK1A1 KIF18B GBX1 ENSG00000213172 IGFBP6 DCAF13 LINC02901 AGTR1
TEAD1 LOC124900430 ARVCF PARP16 AUP1 RNU6-579P ODC1 AC024575.1 RFESD ARG2 RUFY4 MTREX H2BC15 ABCA11P PON1 ADAMTS18 RPL6 PTTG1 ENSG00000200895 ZNF69 SOX5-AS1 RN7SL36P ARHGDIA AC012291.2 PELO-AS1
RABAC1 CEMIP2 ACYP2 ENSG00000283528 ARRDC1 ENSG00000266086 QPRT NPIPB2 GXYLT1 GNPNAT1 SMARCAD1 PCSK5 QRICH1 ZKSCAN7P1 IQGAP2-AS1 NXT1 G3BP1 WNT2B AHCYL2 CDK5R2 ENSG00000242162 RPS13P4 VRK1 XRCC6 ENSG00000279901
RPL23P3 ENSG00000254336 SRM TMEM232 COMMD9 RAB11FIP2 SLC6A6 NEU1 RGS4 OR2F2 ARMH1 FBXL19 VPS53 SH3BP5 CISD1 SPOCK2 AKT3 ANKRD55-AS1 TMEM147 ZNF585A ZNF335 BMP5 SIAH1 SLC12A4 RBM3
ENSG00000255270 STX8 CLN8-AS1 GOLM2 FMO3 SLTM ZMIZ1 TMEM50B PIK3C3 AP2A2 AP003419.3 DYNC2H1 TRA2B ENSG00000204055 NUDT21 C1orf21 MCU MAGI1 TRIM2 HILPDA THBS4 ELP2 ENSG00000271250 LINC00877 RPS2P46
ENSG00000271343 CAV2-DT ENSG00000258655 WDR3 SNHG1 LINC01010 AURKAIP1 PTCD3 MOSPD3 FKBP2 SYCE2 IL6ST FAIM2 ARAP1-AS2 ENSG00000244619 FBXO28 NUP205 RNU6-263P ERVK3-1 TESK2 NSD2 SUPT5H TST MIR365BHG SENP7
CHAC1 SLC20A2 KCTD8 IFT74 PSMB1 EXOSC7 ENSG00000215480 PLCH1 PSD3 FERMT2 PKDCC MNAT1 DAB1 RPS15A ABCC12 CCDC59 USP30 HSPH1 EME2 OSMR LIN7B LINC02623 KDM2A AL031274.1 NAA20
ZNF770 ZNF282 LNCATV MBTD1 TNFSF13B BAD AC011369.1 KCTD14 TPRG1L SYVN1 TRPC6P5 EHMT2 ENSG00000249494 RIOX1 ITM2C RGS3 LINC01565 CHRM3-AS2 ACTL6B SNCA ENSG00000267001 AC012508.2 HEG1 TRIM62 MKRN2OS
DYRK1A C22orf39 ENSG00000228958 VMA12 RPL21 ENSG00000255568 ZNF688 AC084809.1 DYNLT1 ODAD1 TRMT2B NIBAN1 SQLE C11orf68 TXNDC15 ENSG00000228323 LINC00941 ENSG00000278077 DACH2 ENKUR LINC02831 GABARAPL2 PDGFC LINC01944 MIR6075
ADCY5 SEPTIN7P12 ANKRD46 TACO1 LINC01679 AL353732.1 SAE1 NEDD4 ZSCAN18 DPH6 DIAPH2-AS1 ENSG00000272410 ACTN4 FAM13A H2AZ2 TASOR2 CPNE2 FAR1 SRD5A3 ACSBG1 ENSG00000177337 LINC03017 RN7SKP127 AC026191.1 CDC42BPA
CASC2 LINC02080 CDR2-DT SLC10A7 NIBAN2 GPHRB ELAPOR1 SPAAR ENSG00000188002 CCNL1 ZNF775 RHBDD3 ZC3H12C PSENEN SKAP2 MIR4476 FKBP8 SORL1-AS1 ARID3A PSEN1 CENPK AL034428.1 PURB UBAC2 NIT2
PLOD2 RACK1 PIK3R5-DT PHC3 SUCLA2 JUND VPS35 AC012181.2 CYBA ENSG00000259665 ENSG00000282527 CSRNP1 ZNF14 ARMCX5 ADGRB2 PYCR3 LINC00972 PHPT1 ISG20 ENSG00000232354 ANKRD13C CDKN2C ENSG00000259467 FCHSD2 SLC26A10P
ENSG00000235159 RNU6-188P RUSF1-DT EPHB1 TNFAIP1 RPL13A APOA5 AMN1-AS1 SANBR LDHAL6B ENSG00000258325 MIR100HG TSPOAP1-AS1 CDR2 ENSG00000228839 LINC00921 POP5 ENSG00000259370 MAP2K2 GALNT7-DT ZSCAN20 GFAP AC099554.1 MIR583 AGPAT4
CNDP2 POLA2 C8G FH RPL9P12 AL157888.1 AC099509.2 UTS2 RAB3GAP2 LOC124900419 DUSP3 NMT1 CT75 ENSG00000229582 LOC100507250 XPO1 DUSP7 LCMT1 SHPK ENSG00000227227 TTC9 ETS2 PDE11A GAS1RR PSMA4
LOC100419318 PKD2L2 TALDO1 ARHGAP35 ALCAM ENSG00000229097 SLC5A12 EPAS1 ENSG00000261423 EEF1A1P23 RPS5P5 PBX3 SENP1 AL392172.1 URB2 CD27 RRBP1 SNHG19 HAND2-AS1 CELF1 BICRA-AS2 AL359880.1 ENSG00000228265 ZNF584 SNAP47
NIPAL3 TIMMDC1 C8orf76 DGCR8 CCPG1 MSANTD2 ZP2 PRTG RNU6-730P BEX1 ZFHX4 STUB1 ZC3H14 ENSG00000219491 ENSG00000250771 AFF1 CWF19L1 AGBL2 CHST11 AC013565.3 ENSG00000237704 AC104389.5 RHOT1 BMS1P1 ENSG00000220831
FGF7 ENSG00000279698 RGS7BP RALGAPB RNU5E-1 MEI1 LACTB2-AS1 ENSG00000251079 RNA5SP78 SOX12 ATXN2-AS PRPF38A ZCWPW2 AGTPBP1 CPSF7 ENSG00000270084 PSKH1 ENSG00000235181 CD99 DRG1 CABLES2 SLC41A2 GTF2A2 AC004870.4 CDC42P1
CEND1 TUSC2 MPST MIR942 LINC02015 SDC2 TAF1A SAYSD1 MICAL1 GAK TYK2 IRF2BP1 PLD6 GPR176 GREB1L ZNF774 FBXO21 OTULINL PDXDC1 ENSG00000145391 EIF3J-DT ENSG00000125514 GTF3C3 ALOXE3 LOC124904072
PTX3 AC011611.2 FAM21EP SKAP1 LOC124905013 MRPL46 SLCO3A1 MLH1 JAK1 ENSG00000251802 OIP5 SNORD70 MCF2 LINC00607 ENSG00000232504 SP2 MAP3K9-DT SEMA5B MSANTD4 ENSG00000224505 PRKCH RAP2B MIR142HG LSR UBA52
AC099343.2 DNAJB14 LDAH XKR4-AS1 SAXO2 CASP5 PLCB3 IRF2 DESI1 AC092068.2 JUNB SLC9B2 POLD3 AC233992.3 GFUS ENSG00000232494 KIAA1217 CLDN12 KAT8 ZNF880 IREB2 ABCB6 RNF103 SIRT4 CYB5R5
MIR422A DHRS3 PITRM1 ANKRD20A11P AC105094.2 CFDP1 STAU2 AC016257.1 RHOF LINC02980 TYW1 ENSG00000253227 CUL4A UQCRFS1-DT ENSG00000254732 PPP2CA AC026202.2 KREMEN1 AC026471.1 AC025423.1 YLPM1 ENSG00000253603 EPC1 MADCAM1 IL11RA
NUDCD2 TIPARP DERL1 MPG RGL1 ENSG00000261487 IGF2BP2 UBTF VIT ABHD17C ABCE1 KCTD9 ENSG00000228903 NDUFA9 EDEM3 TMOD3 ENSG00000277563 ZBTB7B ENSG00000225521 APOLD1 CENPW ASB8 YTHDC2 CTNNA1-AS1 ZNF785
RBBP8P2 ENSG00000268061 KANK1 CAPZA1 ENSG00000255439 ANO6 MEA1 SLC16A1 MMS19 TEF ENSG00000243280 DENND2C SNORD101 NDST2 AC092435.1 TMEM245 PRKCB ANKRD11-AS2 CFAP141 FBXL12 GPC1 ENSG00000244560 LOC124909383 AKR1B1 LINC02172
SP4 RN7SKP192 SNORA51 ENSG00000259910 LINC01874 AC087239.1 LINC01350 TRBV20-1 NUP107 ZFHX3-AS1 ENSG00000266865 RBL2 VAMP3 LMO1 ATP6V1E2 SNHG10 CHD9 PDLIM3 RAD21 ENSG00000267475 ZSWIM6 ENSG00000249333 CCDC97 EPB41L4A TRAPPC2B
ENSG00000270982 LINC01767 LOC124900198 CHRNA6 U2SURP-AS1 KAT5 AC004803.1 ENSG00000186301 FRA10AC1 EEF1A1 RPL23AP43 CDKN1B MNMIP1 ZNF142 LOC388282 LRP2 ENSG00000279489 MCTS1 XTBD1 TBC1D25 GBA1LP MAP2K4 CAPSL ENSG00000228667 SMAD3
PCIF1 ZMIZ2 WDR90 ENSG00000226912 RPL13 ATG16L2 ENSG00000267110 FN1 AC093249.2 MIR548AW MIR301B CAMKK2 PHEX IFITM10 HSPA5 FOSL1 GAP43 ZNF623 ENSG00000229862 ARHGEF18 LIMA1 ORAI1 CLDN2 SMG8 NANOS3
SIRT1 ENSG00000236643 ENSG00000154874 POLRMT PJA1 ZNF818P FER1L6-AS1 SEMA4F PLA2G15 RNU6-92P ITFG2 IQCH-AS1 ENSG00000283338 EEIG1 RASGRP3 RPS19BP1 CLGN CCDC141 ZNF691-DT PFDN1 AP000864.1 FBXO46 INTS15 EPG5 FGFBP3
RGS2 ZNF559-ZNF177 CAPN14 RPL29 EZH2 COMMD4 ENSG00000257303 FBXW9 TRAJ53 ENSG00000268580 AMBRA1 TSR2 DNAJB4 PALS2 RNVU1-23 NAMPT-AS1 ICAM1 BRME1 CFAP184 ATP13A1 CCNA2 MATCAP1 GTPBP1 ENSG00000258592 BBS2
MPC1 UGDH VOPP1 F11 ALDH3A1 ABHD10 ULK4 DPYSL2 GOT2 ZC3H8 AP3D1 PCOLCE RNU1-5P LINC00210 ENSG00000245910 RPS9 TSEN15 TBC1D19 MT-TG ZNF341 RN7SL108P DOCK7-DT MBTPS2 SLC7A5 MPRIP
CENPF MGARP KAT6B LINC01435 FRMD3 ENSG00000273179 LRPPRC TACSTD2 PROC RAB36 DDIT3 PCNP GPCPD1 SMG9 RNASE7 LIX1L TNFAIP6 HMGCS1 CYGB RHPN1-AS1 ZNF497 TMEM41A ZNF565 RAB11FIP3 PARD3
ILKAP WDR26 SORBS2 LOC124902108 ZNF552 ENSG00000264300 IBA57-DT AP001046.1 UBXN7-AS1 ENSG00000256591 SFTPA2 EPGN BRSK2 ENSG00000228288 ENSG00000124224 ENSG00000231747 SNX30 MEF2D RNU6-1196P ENSG00000235829 UBE2C TMEM108 AQR RNVU1-27 UCKL1
ARK2N ENSG00000237987 AL450267.1 FAM162A CBY1 MIR3611 PATL2 AL031432.1 AP001107.5 CHTOP ZNF326 MAJIN TMC4 RAB39B HNRNPA2B1 SNORD49A ACTB ZCCHC12 ATP6V1H MTG1 RAD9A SCG5 ENSG00000250195 HSPA2 LINC01278
C6orf120 RNA5SP113 CCDC91 PKNOX1 GDF9 AC087292.1 YARS1 FOXN2 ENSG00000237550 HELZ EPB41 AC112220.2 GLIDR ENSG00000269514 PANX1 ENSG00000257896 IGFBP5 SYCE1L HCG20 AC123786.1 LINC00484 SNORD17 BCL9L LINC00639 PDF
INPP5A MAP3K3 PEX16 HAPSTR1 LINC01153 BRCA2 KMO TMEM120B ENSG00000263370 DYNLRB2 ALG11 ARHGAP31 RCOR3 SIGMAR1 GLUD1P2 ENSG00000229204 CENPX TMEM161A DPF1 ITFG2-AS1 ENSG00000215154 PSMC6 STRADA GSDMD AC090227.3
ENSG00000245552 ENSG00000203546 QARS1 RNF114 ZNF234 NIBAN3 ENSG00000226905 BDKRB2 F11R RHOBTB3 MOB3B DENND3-AS1 AARSD1 P3H4 IDH3A DCAF7 XKR6 SLC66A3 AL359636.1 LRRC37B VRK2 TSPAN15 ENDOV LRBA AP000355.1
ENSG00000223725 PTPN4 CLSPN TARS2 DUSP23 FOXJ2 ADCK5 CRY2 EZR CASC17 SPARCL1 GET4 ENSG00000266304 ENSG00000283201 ENSG00000243479 GRAMD1B ABCA17P ZBTB5 LINC02363 EGFLAM-AS2 AC092953.2 RUNX1T1 ICMT CHAMP1 CTSH
LINC00471 TSPAN10 BUD13-DT RPS6KC1 RNU6-842P NTS ARHGAP15 HERC2 AC005920.1 ENSG00000279981 LINC01108 BAZ2A ANKRD13D NKX3-1 PSMD9 AAK1 NEK7 REV3L DDRGK1 LINC02369 DBI KIAA1755 SCAF8 ANGPTL6 PLAUR
FRAS1 LRFN4 AL138966.2 PCNT C3 FAM50A PDPK1 TMCO6 THAP7 CAB39L RGS22 CDHR1 SUSD6 ZNF251 CFB GALNT11 ENSG00000272145 LIME1 FTH1 RNF6 OTUD7B CCDC178 TSHZ3 AL359182.1 SYNPO2
HSPE1 LY86-AS1 CARD19 MSL1 AC026691.1 ENSG00000213026 ERCC6 IRX2 GMFB WNT5B KCNC3 FOXP2 ENTPD3-AS1 IRF2-DT MCRS1 RN7SL606P PRDX1 HECW2-AS1 RWDD3 ZMYM1 MPND GARS1 QKI HIP1 LINC02739
BACE1 NDUFB4P8 GNG2 DMAP1 TRAPPC1 CLK1 DOC2B AC134772.1 ENSG00000151327 DGKB ZNF776 ENSG00000253695 AP000431.2 ZNF721 ENSG00000218180 ENSG00000267852 VEGFB AC007950.2 CEP44 SUGP1 AXIN2 FARP1 ENSG00000271991 SEC63 AC100871.2
STX4 AC010654.1 ENSG00000224311 RPS18 PRAG1 AC006159.1 AC010907.2 AC022007.1 NR1H3 GPC2 GTF2E1 HYKK NQO1 ENSG00000256098 ENSG00000202360 TOM1L2 TRIP6 AC009486.1 CDK17 SNORD59A MYOT LOC105370791 SSR1 DRAM1-AS1 RPL10P15
ZNF574 TRAF2 AC009269.3 EARS2 ZSWIM1 AC015912.3 BMAL2 MRPL58 SFXN5 AL356488.2 TSEN54 TRBV30 PRKAG1 CCT2 LCORL LRBA-AS1 CAB39 RAB6A BICRA PRPF40B ENSG00000240524 AC015802.5 ST3GAL6 AL133481.1 DSP
ANOS1 CYP39A1 AC114489.1 DCTN4 RN7SL672P SMARCA2 MPI ENSG00000256100 AC015726.2 ZMAT4 RFWD3 CRB1 SRPK2 MIR6726 WDFY2 SIX3 SH2B1 ENSG00000225511 ENSG00000226604 CCDC14 KLF2-DT OSBPL10 UBE3C AMPD3 SH2B2
AC016831.1 ADARB2 KRI1 TMEM131L SCYL3 ZNF564 AC008154.1 MASTL CMTM3 TM2D2 ENSG00000273272 RNA5SP152 LIMD1 SMG7-AS1 RNF20 LINC02984 NEURL1 NDUFV2 UTP3 FBXO38 LXN CEP170P1 ENSG00000265428 KANSL1 IFFO1
SLC6A2 ENSG00000264920 Vault INTS8 FAM229B LONRF1 DDO RNU6-106P MEIOB UFL1 ENSG00000275395 CCDC40 MYBL1 HMOX2 ENSG00000240454 AC016405.2 LUC7L3 DRP2 AL583803.1 BDNF NAP1L1 SPSB4 ENSG00000260565 GNB5 DPY19L4
TEX41 PTP4A1 ORC4 LOC100128601 AQP5-AS1 ENSG00000242147 RBPMS-AS1 TRUB2 EN2-DT FKBP14 AP4S1 GPR137C SCN2A LMAN1 VSTM4 REXO4 AC108142.1 ZNF598 LINC01553 MNT GEMIN6 RPA2 EMP3 ENSG00000271500 ENSG00000179038
KLF11 ENSG00000249967 MED17 NAV2 HTT ENSG00000224579 TBC1D8 RPL35A LINC02611 ZNF76 TM7SF3 RBAK AL008718.2 EXOSC1 NUSAP1 ABHD5 FASN CPT2 TTC41P BRD4 ENSG00000248587 PLSCR5 ZNF443 VBP1 CKS2
CCNE2 DUSP4 AL158835.2 MYPN ATF7-NPFF SECISBP2L PRKCH-AS1 AL137802.2 AC012409.1 NARF PMPCA PLEKHG4B LOC613206 LOC124906209 EPM2AIP1 RBM12 NHP2 ENSG00000248552 CTH SRI XIRP2 AC108449.3 AP003064.2 KLC2 OSR2
DRC12 THAP9 SMAD9 RBBP5 ENSG00000271361 LRIF1 AP001341.1 SYTL2 PIBF1 UTP18 LINC02742 GPR153 ENSG00000224786 SRSF9 ABHD2 ERG POLR3A MIR320C1 LOC112268136 MTIF2 CEP97 ENSG00000256861 RETSAT YJU2 CLN8
FAAP100 TMEM205 GPT TTLL4 SNORD95 SLC25A36 TAPBPL MARCHF3 DTD1 DBR1 LOC105371083 RRP36 TFG AKR1D1 LILRB1 LINC01998 SSX5 PTK2B TPM2 AL157937.1 RNH1 USP3 ZNF236-DT PTCH1 RBMS3-AS2
ENSG00000271616 FNIP1 PLCH2 MST1L AL021153.1 FN3KRP DEPP1 MCM4 HNRNPUL2-BSCL2 MT-TS1 ENSG00000268784 KIF3C ZDHHC5 SLC14A1 RPL12 KBTBD4 PRELID3BP5 HDAC9 RBBP8 CNP TRGV7 ATP6V0D1-DT MTM1 POLR2B HACL1
VEZT PARVB GDPD1 CFAP57 AFG2A PLPP5 SLC35A1 ENSG00000229299 MRPS18A TTF2 PPP3CB-AS1 CHCHD5 LINC02391 MATN2 NSMCE2 RNU4-2 NBEAL1 MIR1273C BRCC3 ENSG00000273904 CDC5L MXD1 SEH1L PIP4P2 ZNF837
FAM219B AP001453.1 TTLL3 NQO1-DT SLC25A5-AS1 BST2 ELMO2 MTO1 CD109 STEAP1B-AS1 ITGB4 HYDIN GNPTG ENSG00000267314 ACAP2 LINC01929 AC139887.1 RC3H2 CSGALNACT2-DT NCDN DGKD SH2D5 FARS2-AS2 ABCD2 MFAP2
ST7L EED ZNF3 PRMT5 ACADL ENSG00000279673 ZNF382 ZNF695 SNORD93 BMAL1 CDC73 LINC03013 SCAT8 LOC105370921 ENSG00000272078 YIPF6 MAN1A2 LYRM1 ENSG00000255921 ZNF254 BMPER AC018653.1 RNVU1-14 LINC03100 CREB1
FOXJ1 COX7A2L LOC105372321 ENSG00000223546 ERC1 SPAG8 AC113418.1 USP32 AC067747.1 RNU5E-9P GALNT18 TREX2 CACNA1D MRPL49 EFHB EXD1 GPR162 LITAF AC135050.4 PLP1 EVL AL669970.2 LINC02851 NHSL1 PGM2
RPA1 PLAC8 CPEB4 NBPF3 CCDC3 COL6A1 SLC25A40 ENSG00000253618 CRAT MAP7 TGIF2-RAB5IF LOC105372165 DMPK DNAAF3 PAX6 AC131254.2 LYST ZNF780A THOC7 RPL27 TVP23C RNU6-1299P LRRTM4 CCDC15 UBTD1
DROSHA CAP2 MAX MCRIP1 EML2 RUMY2 DYSF C1orf53 PCED1B-AS1 ENSG00000228737 STKLD1 ENSG00000238287 SEMA3A ELAC2 TCF3 STRADB SH2B3 RNU6-1106P LOC124900217 DOCK5 SERBP1 MINDY4 ENSG00000229947 PLK3 ZFYVE26
ZFP36 ENSG00000166272 MIR584 ENSG00000237021 ENSG00000263212 ENSG00000228801 THOC3 BTD EFEMP2 PITX2 NEDD4L TUBB3 ZNF433-AS1 SNW1 MIR3142HG TRIDDENT PPIH AP002433.1 AMOT IGF1 ENSG00000279861 ALG9 IKZF4 AC100778.3 AC008972.1
DUSP1 YWHAG C20orf141 RNF145 DDX20 NREP GRM4 ENSG00000178636 AP001267.4 ERF LINC02458 RBMXL1 VPS25 CLEC2D DDX51 ANKHD1 ZNF652-AS1 TTC14 WWOX ARHGEF2-AS1 CIP2A ENSG00000237259 P2RY12 BRPF3 PDE7B
CHMP2A ZNF594-DT ZC3H13 APP-DT ENSG00000220446 BARX2 ZNRF3 RTL6 ENSG00000271888 CREBBP ENSG00000263884 ENSG00000280440 KCNH2 RPS20P20 ENSG00000239280 SERTAD4 USP45 PDIA5 PJA2 LOC105372480 DBF4 AC068385.1 B2M ECE1 AFG2B
BCAR3 ENSG00000275294 LRRC56 LETMD1 HTR1D BEND6 MRPL14 LHX5 SOCS6 ENSG00000242267 CDK16 KBTBD11-OT1 CAAP1 DDIT4-AS1 PRECSIT HIST1H3B CD3D TTC7B ENSG00000229989 DGKZ COG5 LYPLAL1-DT SCUBE2 AC011518.1 HSP90AA1
GOLGA7 IP6K1 INPP1 OGN ENSG00000213160 RRP1B RPS16P6 EP400 ZNG1E XAF1 ZNF780B ST3GAL5 PDHB HCG9 TMEM198B ENSG00000264345 AC078880.4 KCTD18 CYRIB RN7SL648P LRP12 TRAPPC2L HS3ST3A1 APOO ENSG00000228318
MIR802 DEF8 ALDH3B1 WAPL-DT KLHL5 TRAJ11 TGM4 UBL7-DT PRDM10 RPS6KA1 CCL3-AS1 BIRC6 USP19 PCNX1 TYRP1 GDAP2 PIP4K2C UACA RNF225 DBH ENSG00000244167 TADA1 INTS14 RNVU1-28 ADAP2
EIF1 ZNF607 NOXO1 SNRNP27 CMIP CWC25 BFSP2-AS1 NAGPA AC083900.1 GFM1 ENSG00000279450 AP001160.3 LUCAT1 HBEGF ENSG00000279320 RNF170 TPRKB ARID5B SLC26A2 RPL9 ENSG00000259347 MCPH1-DT NARF-AS2 IFITM3 LINC00870
ENSG00000280365 CLCNKB ENSG00000253669 CHRAC1 TUBA1C BCAS3 ENSG00000280177 ANKMY2 H2AC14 H3-3A AC062004.1 MASP1 B9D2 UFM1 LSM3 LIN37 SLC45A4 ATP2A2 RPS15 MALAT1 SPAG9 SPATS2 CYB5B NT5DC2 RNA5SP210
ENSG00000242849 AGPS TTYH1 NAA40 ZNF740 ENSG00000275693 ENSG00000273217 C5orf34 SOCS7 ENSG00000278922 PHYHD1 CNNM3 ENSG00000237945 PDGFRA OPTN TBXAS1 AC110285.5 DTNBP1 H4C8 DHRS4L1 CRACDL GRHPR PPP4R3B MID1 MSI2
ENSG00000248949 ENSG00000264772 SYNJ1 H4C4 SPTB AQP1 MIR7845 COPS9 DDX49 RAB5B ENSG00000232212 PRRT1 MED12L SLC22A11 SF1 MIR1538 DNAJC2 ARHGAP24 LRRFIP1 ST7-AS2 CDC25C UROD RBM20 MIR759 MAPK10-AS1
R3HDM1 MYH15 OPN4 TRPV2 RPL19P14 EPB41L2 DAG1 ENOSF1 POFUT3 CD151 YWHAZ MRPL40 CD40 OGT MIR4522 ORMDL3 ENSG00000258704 AC002310.4 XRN2 ZKSCAN2 ENSG00000251552 JMJD4 ENSG00000258465 ANKRD11-DT GEMIN7
ARHGAP17 NMNAT1 SLC22A5 COX17 SNHG32 SULF1 SRP54 P2RX4 IFT46 ENSG00000283208 ENSG00000216775 TNIP1 WDCP LINC01972 CNTLN C4orf36 FMN1 LINC02985 HAUS5 NOL11 COQ8B TLCD2 TARBP1 GYG1 SNORD2
ENTPD7 MTF2 MYBPC1 ANXA4 ADO PROSER1 ENSG00000254680 CCDC106 KHDC4 RNU1-67P GLMP SRSF10 MORN3 CEACAM19 HSPB3 FSIP2 WDR27 ENSG00000219784 ENSG00000233491 MCM3 TPT1 ENSG00000274922 TNS2-AS1 LASP1 SOS2
TSNAXIP1 TRAV13-2 PHKG2 LYSMD1 HAS2 AURKB DTYMK RPL31P25 PRADX LINC01775 ARNT2 LOC124900440 LINC01465 AL136298.1 MORC3 ENSG00000261349 COPB2-DT RAD9B AC020910.5 AL158152.2 ENSG00000259404 LINC03046 MRPL38 KEL SAP130
AC016556.1 TMEM42 RIMOC1 FARSA AC068418.1 NEMF MMP1 MRPL41 ENSG00000236519 RPL7AP82 TCF24 IRF1 CALN1 OGFOD1 SLC35D4 CSF2 H2AC25 AC013394.1 LGALS9 GEN1 SERPINE1 CCDC77 SNX1 SORL1 TSPAN31
SMCO2 HTATSF1 TNFRSF6B LCN8 STXBP5L FAHD1 STMN3 ZFPM2 ENSG00000259098 ENSG00000248288 NALCN ACVR2A CLOCK ZNF843 AC025031.4 SAILR AC021678.2 RLF LOC124903931 MRPS16 NCOA4 ENSG00000232912 UBALD2 FERRY3 NAAA
LRRC59 ENSG00000220378 SNORD25 ACTR1B SNPH ZNF529 MIR607 RHBDF1 TMEM139 PIP5K1A ENSG00000237892 LINC02243 LINC02734 ENSG00000279362 HS3ST3B1 KCNB1 MPP7 EIF1B ANKH ATP2B1-AS1 SCN4A TNIK ENSG00000237298 TIMCC ENSG00000250762
ZSCAN31 AP005137.2 TANC1 ENSG00000268804 ERCC1 ZBED4 ZSCAN9 AC011498.1 GSTCD ENSG00000227120 MTFR1 PAX2 KCTD6 MAP2K6 RAB33B-AS1 PRSS12 EMILIN1 DPH7 PSKH2 AHCYL1 LMAN2L TOR3A KPTN LOC105373888 H2BC5
MIR548O RIN1 RHOBTB2-AS1 UBIAD1 LINC02944 RNVU1-2 SPRYD3 LCOR LMNB1 SNORA16A EMG1-1 PTDSS2 ECD SNHG26 SLC4A2 DOC2A NUP50-DT ATAD1 SCAND3 INTS7 DEDD AIRIM RSRC1 SDHAF2 RAB3B
MIR4749 ADM PILRA YWHAQ CLTC TSC22D3 PLEKHH2 IFI44L HOOK1 HPCAL4 MED15 RN7SL446P LPAR2 MFN2 SNHG31 PLEKHH3 SETDB1 EPHB3 AC010336.1 LINC02532 C8orf33 ENSG00000248884 S1PR4 TTC36-AS1 ENSG00000215838
ENSG00000249981 UBE2D4 ANKRD33B CLCF1 IFRD1 NFKB1 TXNDC12 RN7SL521P PYCR2 C10orf88 LOH12CR2 ENSG00000280778 LUC7L2 EIF2D POLR1H ENSG00000252804 ENSG00000258285 HDAC10 RABGEF1 ZNF586 ENSG00000260233 TOMM40L ZDHHC20 PRR16 ENSG00000258658
MRPL48 RHOQ NTRAS WDR5B NOTCH1 SLC17A5 NSFL1C SLC16A4 IPO9 KIF27 ENSG00000234967 ENSG00000267334 CITED2 C11orf98 ECHDC3 POLE2 CCT6A DHX57 CPNE1 ENSG00000255254 PANX2 RAB31 ADGRA2 COA6 ZNF213-AS1
HAGH HOXA3 LOC101927702 RPS11 LINC00886 C1QTNF9 C1QBP MIR3178 HDAC4-AS1 SUGT1P1 ELP4 TMEM53 RAB1A ZNF696 TRAF3IP2-AS1 C3orf38 RNF103-CHMP3 RN7SL398P TMEM168 SYNPO2L-AS1 SACK1E SEC11C LOC105369167 ADAM29 SLC2A2
CNIH4 TRIP11 NOCT CYP51A1-AS1 MAP3K13 HSF4 RPS3AP20 RNU2-33P IFT172 ENSG00000259500 COL1A1 MIR150 AC079336.1 ENSG00000259251 ENSG00000228144 STEAP2-AS1 ADTRP PALMD TPBG GATAD2A ENSG00000244573 MICAL3 LOC101928008 DDOST FRMD1
ZNF180 SEMA6C H2AX DYNLRB1 POLR1A RMC1 AC034102.3 AC104129.1 ENSG00000257649 AL021878.2 HSD17B7 UBE2E3 EDRF1-DT TXNRD1-AS1 ZBTB35 CEMP1 ZNF763 PDCD1 DPY19L3-DT EEF1E1 LOC124901604 WDPCP LMBR1L NEGR1 ENSG00000273154
ARRB2 TOMM40 SPNS2 KIF13A ENSG00000197536 AC132872.1 ENSG00000238220 LINC02843 EMILIN2 TMEM141 IKZF5 SYS1 ZBTB47 PRRC2A EFNA3 SNX13 SMIM20 FAM86C1P XXYLT1-AS2 RNA5SP22 AC117394.2 CRACR2B NDOR1 DYNC1LI2-DT AGRN
POT1 TBX6 RNVU1-6 AC027237.4 CROT CCDC12 LINC00467 MFGE8 CCL2 RNA5SP362 SMTNL2 GRK3 DDX55 NF1 SGMS2 ENSG00000278324 ATF6 TINF2 TIMM29 ENSG00000279022 TAAR6 MROH8 LOC105378209 AC090409.1 ENSG00000234174
ENSG00000258380 USP53 FADS2 NDUFS1 TFAP4 TMEM87A ALKBH6 IFT27 ANGPT1 NAA15 PDCD1LG2 SRPX2 UBE2F-SCLY AC011495.3 LAMB3 PATE2 NSRP1 KIF20B FCSK NT5DC4 CALU AC008662.1 NOP56 RN7SL454P PBDC1
SIK3 ENSG00000171570 H2BC9 UTP11 GANC ATF4 H3C12 ZBTB45 MCCC1 SLC1A3-AS1 AC001226.1 SRXN1 ENSG00000184220 ENSG00000272662 SLIT3 MIR548M RCN3 AC091962.1 SRP68P2 ZNF362 RGS9BP PPA1 MKRN2 FANCM ARID1A
SDAD1 AL138762.1 SNX8 GALNT14 EFNB2 PDZD2 LINC01252 SIX5 SLC25A4 DNAL1 PGK1 VPS36 ENSG00000253234 UFSP2 OTUB2 RAB39A SLC25A1 RAC1 XIAP RRP9 PRPSAP1 STX10 MYO9B GATM CCDC137
ENSG00000255992 PDP1 LINC01513 SSNA1 CYC1 MTFR2 MIR30A PTPRK WASF2 TSPYL1 OLFM1 PSMG3 ARHGAP4 ENSG00000251003 ABCD1 PIK3C2G ENSG00000251325 MRPL36 AC096736.2 TMX2 HHAT ENSG00000258793 AC024909.1 LVRN ZRANB3
SNAP25 ENSG00000279306 ENSG00000269968 PET117 ENSG00000256151 ENSG00000249112 PFKM BAG6 ENSG00000231210 HLA-F-AS1 MEX3A ZCWPW1 LCA5 ZNF391 ENSG00000250061 AP000769.2 ENSG00000237557 NDC1 COQ7-DT LINC00200 IWS1 AC005759.1 TRIM24 TSPYL4 OTUD5
JDP2 H2BW1 MIR4999 MON1A AC126696.1 TEFM H4C11 HEMK1 ZDHHC8 RUSF1 STXBP5 ARHGAP22 TMEM106C LRP1 C6orf62 RDH5 AIG1 THAP7-AS1 LINC02272 JAK3 BACH2 MCL1 CCDC148 UMAD1 C1QTNF1
NRAV HDX KC877392.1 LOC105372430 SPEF2 CIT AC100843.1 IGLV3-10 RNU4-1 AL359706.1 SIKE1 ZC3HC1 PLIN3 DENND2B ENSG00000257355 ZHX1-C8orf76 PDS5B KAT6A RGS20 STAG3L5P TMEM147-AS1 KRT7 PER3 CEBPG SMARCD1
CCNK GADD45G VMAC SRGAP2 RNY3 ZNF19 ZIC1 AP001107.2 SKIDA1 BCAT2 SNORD58B ENSG00000279806 MT2A MEIOSIN LINC02633 ABCF3 ZDHHC12 FUCA1 ZNF732 CFAP61 FAM89A SLC35E1 ENSG00000224312 RETREG2 ARRDC4
ETS1-AS1 ENSG00000249852 GDF15 SGMS1 CEP41 SAP30 IPO4 AP000692.2 ENSG00000281676 TAF1A-AS1 ESRP1 TFEB TRIQK AVPR2 MIR575 ENSG00000272800 SND1 APLP2 HINT2 NFKBIB FAM124B AC103724.3 TMEM67 LGR5 C22orf46P
RPS27AP4 AL391988.1 CASTOR2 TRAJ49 BGLAP EHMT1 ATP11B AC005972.3 USPL1 SLC39A14 LOC124900439 SH3BGRL3 PNN KANSL3 CTSE ABCD4 ENSG00000268744 CTNND2 AC148477.4 EP400P1 KNSTRN ASB1 MIRLET7A2 AIFM1 CHD2
MMADHC TNF TMEM91 AC068580.1 MIR6165 VPS26C FBLN7 RPS4X TBC1D8B ADAT1 AC103952.1 VASN IGLV3-6 IFI30 CA5B LRCH4 APMAP ENSG00000249216 ST3GAL3 AC005304.1 RPL10 NME3 RPS15AP30 ENSG00000218792 FLT1
TOLLIP RAD51B CNOT6 RNU6-784P FHAD1 AC018442.2 TP53TG1 RBM5 LOC124900179 ENSG00000251537 NEXN THOP1 ENSG00000253819 LOC100506235 BCL6B MEMO1 AC083862.2 NCOA7-AS1 H4C1 MYBBP1A ZNF350 TLE4 ADRA1D VPS33A TVP23C-CDRT4
TMEM9B CES1 SAP30BP LOC105370532 CAPRIN1 AC025283.2 KMT5C DALRD3 AL137078.2 AL162726.1 TLK1 NR2F2 TSPAN33 TMED2 MRPL35 PYM1 RTTN AC084346.1 SHTN1 KLF5 HOMER2 ENSG00000268750 S100A3 NDUFC2 ENSG00000280037
CCDC117 CHPF2 DUS1L ATAD2B CCNG2 LINC01780 POU2AF1 FKTN-AS1 AL022313.2 DSE EIF4ENIF1 ITSN2 LAMA4 OSBPL1A MT-TT FEZ2 CTSC SLC35B2 ZNF577 GNRHR2 ASS1 UBE2I EIF4E SLC35F2 ROBO1
DXO BAMBI STYX WDR89 ZNF587 COA1 RMND1 MIR4435-2 RANGAP1 MC4R CHMP5 EIF2B2 CCDC186 TRADD ENSG00000225355 AL132857.1 DCTN1 FLYWCH2 FAM43A DZIP3 DNAJC14 CDC23 MYG1 TSC22D1 GXYLT2
ENSG00000254450 PBLD RPS26P21 ABTB1 HYI-AS1 GALNT7 ENSG00000259755 PHACTR4 HSD17B8 ENSG00000186493 AC079305.1 MYNN IMMP1L MRPL42P6 ENSG00000176700 ERI2 AC104564.2 FAM168A ZNF331 CEP95 RRN3P4 ENSG00000181222 ENSG00000263917 MAP3K2-DT APBA1
STRN AL355075.3 LAPTM4B TTC24 ZNF669 CROCCP2 PFKFB3 ENSG00000257497 NFKBIZ ZNF513 FGR RPS6KA5 GDI2 C2orf15 PIM1 SLAMF7 RBM14 GPR132 AFF4 PDCD4 EIF5 ENSG00000259498 TNFRSF17 OIP5-AS1 OCEL1
NUDT16L1 DGCR2 AC113189.3 ZHX3 MIR3660 MILIP CENPQ ATG16L1 SEMA4B DEFB132 AC012307.1 LINC00562 AC009133.4 HPS4 LMOD3 AIMP2 ZNF630 LINC00339 SH3PXD2A-AS1 CADM1-AS1 SLC25A3 LAMA2 MACROD1 SLC38A9 WTIP
ENTPD4 ENSG00000227245 ITSN1 ENSG00000227492 CLASP1 STOM FBXL13 CES3 METRNL AC022916.1 LANCL1 WDR24 LINC-ROR DDR2 ATXN2L FAM117A IQUB LOC101929269 TRIO ENSG00000277583 CENATAC MIDN AC072062.1 AKAP13 F8
RPS12 RSU1 TSPYL5 SPATA20 PPP4R1 H2AC15 TBC1D2B CTPS1 PLGRKT SCAT2 CMTR2 ATP6V0B FADS3 IL32 ZNF599 MIR181B2 ENSG00000257800 SH3TC2-DT AC003988.1 ENSG00000223401 RPS13P3 LARP4 AL596094.1 GSK3B IGFL4
LINC01303 ENSG00000261553 AC008764.6 TRAJ50 AC069185.1 S1PR5 FAM174C TRPV1 ZNF800 FDFT1 CAMK2D RDH14 L3MBTL1 FLT3LG NRDC CAT CCNYL1 GIPR NEAT1 KCNK2 RPL17P3 USP31 NFYA AL731566.3 SEPTIN2
STK11 AC080013.5 TRIB3 ENSG00000278918 MIR4705 ABHD17A LOC101927269 UFD1 ANGEL2 TNK1 RPS10-NUDT3 MMUT SEMA7A LRMDA HERC5 DPP3 MT-ND3 ENSG00000272752 FAM168B RNU6-341P RPL22 PPP1R1B AC008676.1 HIST1H3C VKORC1L1
ASCC1 SERTAD3-AS1 SLC30A6 KCTD5 CCR7 ENSG00000269533 TARS1 C1orf21-DT GAPDH WWC2-AS1 ENSG00000258790 RN7SL556P ENSG00000231703 VPS29 GDF5 E2F6 GLYATL1-AS1 LINC02815 ENSG00000258924 SLC44A1 NLN NME9 ENSG00000269026 ENSG00000111780 KRABD5
SEZ6L2 KCNAB2 MKS1 ARMCX3 GPR137B MYT1L ENSG00000253879 LOC101928417 EML2-AS1 MIATNB PSMA5 LOC101929270 GGH POLD1 MINDY3 MAPK9 MT-ATP8 DNAI3 GALE AL137856.1 TBC1D22A AC068898.1 SLC35A3 AC051619.8 ALDH3A2
TRBV12-2 ENSG00000225506 NCBP2 HNRNPC AC008429.3 CFAP221 ENSG00000215296 SNX4 TONSL HOXC-AS1 BBOX1 CADM1 MGC27382 EIF4A2 ANGPTL1 MAPK7 RBM6 SCN5A ENSG00000243538 FGF1 TIPE1 RAB11A ACER3 NRAP GPR19
MED29 SLC25A10 AC026780.2 OGG1 AIM2 SIPA1 ENSG00000186448 ZNF136 IGLV3-16 ADCY9 NT5M USO1 PLCD4 RPL23AP94 AL121772.2 DKK3 CCDC85A ENSG00000267422 ZBTB43 ETV4 MIR3153 CCDC7 MOV10L1 PTBP1 CFAP53
FOXA3 HNRNPR HMCN1 AC020656.1 RBM22 ENSG00000232412 ENSG00000265818 LARP1B MBD4 ENSG00000275198 CALHM2 EOLA1 ENSG00000226386 PNPO SPEF1 HSPA1L SMIM15 UTP23 PADI4 IQCN LINC02761 LRRC4 H2BC17 CR936218.1 DHRS4-AS1
BTBD8 RCE1 CNOT3 LOC102724624 STRAP ENSG00000257155 AC100830.2 ZNF664 SNORC LINC01812 RAB3IP RNU6-293P LTBP4 DENND6A CD59 ST7-OT4 DAW1 CD82 ENSG00000235945 ABCC5 TOR1AIP1 HM13 ENSG00000272693 DIS3L LOC124901990
LINC00680 ALDH18A1 ZNF778-DT PAX8 DNAJC13 GLTC1 TNFSF14 ATXN7L3 GABPB1 TRMT61B SELENOI KAAG1 AP3B1 MIR3188 TMA7 PMFBP1 PHTF2 DNAI1 ENSG00000255065 PSTPIP1 STIM1 ZMYM3 PITPNM1 CNIH2 TRIM47
OARD1 ENSG00000280351 CD68 AL592164.1 PCBP1-AS1 CFAP68 NBR1 UTRN WIPF2 AL603840.1 CKMT2-AS1 ENSG00000248503 AC093503.1 IGSF9 AC005972.1 NT5E EEIG2 NPAS2 LOC100420647 BCR PSIP1 LINC01126 NCKAP1 SEMA6A KCNQ1OT1
